PLCPRF5 LIVER
Homo sapiens, Enrichr library Cancer Cell Line Encyclopedia

Set type: genes highly expressed in a cancer cell line relative to other lines
Resource: https://portals.broadinstitute.org/ccle/home

Genes (143):
- A1CF (APOBEC1 complementation factor)
- A2M (alpha-2-macroglobulin)
- ABCD3 (ATP binding cassette subfamily D member 3)
- AGT (angiotensinogen)
- AGTR1 (angiotensin II receptor type 1)
- AMBP (alpha-1-microglobulin/bikunin precursor)
- APOA2 (apolipoprotein A2)
- APOB (apolipoprotein B)
- APOH (apolipoprotein H)
- APOM (apolipoprotein M)
- ARHGEF39 (Rho guanine nucleotide exchange factor 39)
- ARMC6 (armadillo repeat containing 6)
- ASGR1 (asialoglycoprotein receptor 1)
- BHMT2 (betaine--homocysteine S-methyltransferase 2)
- BORCS8 (BLOC-1 related complex subunit 8)
- C2orf72 (chromosome 2 open reading frame 72)
- C5 (complement C5)
- C8G (complement C8 gamma chain)
- CACNB2 (calcium voltage-gated channel auxiliary subunit beta 2)
- CALB1 (calbindin 1)
- CASP9 (caspase 9)
- CCDC198 (coiled-coil domain containing 198)
- CCNB3 (cyclin B3)
- CDC42BPG (CDC42 binding protein kinase gamma)
- CFAP184 (cilia and flagella associated protein 184)
- CFAP95 (cilia and flagella associated protein 95)
- CGA (glycoprotein hormones, alpha polypeptide)
- CHST9 (carbohydrate sulfotransferase 9)
- CNNM1 (cyclin and CBS domain divalent metal cation transport mediator 1)
- CNTN1 (contactin 1)
- CP (ceruloplasmin)
- CPB2 (carboxypeptidase B2)
- CPN1 (carboxypeptidase N subunit 1)
- CPS1 (carbamoyl-phosphate synthase 1)
- CPS1-IT1 (CPS1 intronic transcript 1)
- CRH (corticotropin releasing hormone)
- DACT2 (dishevelled binding antagonist of beta catenin 2)
- DCAF4L2 (DDB1 and CUL4 associated factor 4 like 2)
- DDX43 (DEAD-box helicase 43)
- DNAH12 (dynein axonemal heavy chain 12)
- ELOVL2 (ELOVL fatty acid elongase 2)
- ELOVL3 (ELOVL fatty acid elongase 3)
- ETNPPL (ethanolamine-phosphate phospho-lyase)
- F10 (coagulation factor X)
- F2 (coagulation factor II, thrombin)
- FAM47A (family with sequence similarity 47 member A)
- FAM9C (family with sequence similarity 9 member C)
- FGA (fibrinogen alpha chain)
- FGB (fibrinogen beta chain)
- FGG (fibrinogen gamma chain)
- FGL1 (fibrinogen like 1)
- FOSB (FosB proto-oncogene, AP-1 transcription factor subunit)
- FRAT1 (FRAT regulator of Wnt signaling pathway 1)
- G6PC1 (glucose-6-phosphatase catalytic subunit 1)
- GLI1 (GLI family zinc finger 1)
- GLUD2 (glutamate dehydrogenase 2)
- GNAL (G protein subunit alpha L)
- GPR137 (G protein-coupled receptor 137)
- GPRIN3 (GPRIN family member 3)
- HABP2 (hyaluronan binding protein 2)
- HTN3 (histatin 3)
- HTR2A (5-hydroxytryptamine receptor 2A)
- IGFBP1 (insulin like growth factor binding protein 1)
- INSL6 (insulin like 6)
- ITIH2 (inter-alpha-trypsin inhibitor heavy chain 2)
- KLB (klotho beta)
- KRT222 (keratin 222)
- KRTAP3-1 (keratin associated protein 3-1)
- LINC00189 (long independently transcribed non-coding RNA 189)
- LINC00473 (long independently transcribed non-coding RNA 473)
- LINC01588 (long independently transcribed non-coding RNA 1588)
- LIPC (lipase C, hepatic type)
- LOC100128750
- LOC100505727
- LOC100506409
- LOC100507288
- LOC145837
- LOC441601
- LOC647107
- MAGEA10 (MAGE family member A10)
- MAP3K8 (mitogen-activated protein kinase kinase kinase 8)
- MEIOB (meiosis specific with OB-fold)
- MYOM1 (myomesin 1)
- NAA11 (N-alpha-acetyltransferase 11, NatA catalytic subunit)
- NAT8 (N-acetyltransferase 8 (putative))
- NR4A1 (nuclear receptor subfamily 4 group A member 1)
- NR4A3 (nuclear receptor subfamily 4 group A member 3)
- NTS (neurotensin)
- ONECUT1 (one cut homeobox 1)
- OOEP (oocyte expressed protein)
- PAH (phenylalanine hydroxylase)
- PAQR9 (progestin and adipoQ receptor family member 9)
- PDE7B (phosphodiesterase 7B)
- PDK4 (pyruvate dehydrogenase kinase 4)
- PIEZO2 (piezo type mechanosensitive ion channel component 2)
- PITX3 (paired like homeodomain 3)
- PON3 (paraoxonase 3)
- PPP2R1B (protein phosphatase 2 scaffold subunit Abeta)
- PRODH2 (proline dehydrogenase 2)
- RASD1 (ras related dexamethasone induced 1)
- RASSF9 (Ras association domain family member 9)
- RELN (reelin)
- RFX6 (regulatory factor X6)
- RGN (regucalcin)
- RIC8B (RIC8 guanine nucleotide exchange factor B)
- RIPPLY2 (ripply transcriptional repressor 2)
- RND1 (Rho family GTPase 1)
- RNF17 (ring finger protein 17)
- RSPH9 (radial spoke head component 9)
- RTN4RL2 (reticulon 4 receptor like 2)
- SAGE1 (sarcoma antigen 1)
- SEMA4G (semaphorin 4G)
- SERPINA1 (serpin family A member 1)
- SERPINA6 (serpin family A member 6)
- SERPING1 (serpin family G member 1)
- SIK2 (salt inducible kinase 2)
- SLC25A15 (solute carrier family 25 member 15)
- SLC2A2 (solute carrier family 2 member 2)
- SLC51B (SLC51 subunit beta)
- SLITRK4 (SLIT and NTRK like family member 4)
- SPATA17 (spermatogenesis associated 17)
- SPESP1 (sperm equatorial segment protein 1)
- SRMS (src-related kinase lacking C-terminal regulatory tyrosine and N-terminal myristylation sites)
- SSUH2 (ssu-2 homolog)
- SULT1C4 (sulfotransferase family 1C member 4)
- SYCN (syncollin)
- SYNDIG1L (synapse differentiation inducing 1 like)
- TAS2R40 (taste 2 receptor member 40)
- TCF21 (transcription factor 21)
- TESK1 (testis associated actin remodelling kinase 1)
- TF (transferrin)
- THPO (thrombopoietin)
- TM4SF4 (transmembrane 4 L six family member 4)
- TM4SF5 (transmembrane 4 L six family member 5)
- TMED5 (transmembrane p24 trafficking protein 5)
- TMED6 (transmembrane p24 trafficking protein 6)
- TMEM161A (transmembrane protein 161A)
- TMEM9 (transmembrane protein 9)
- UGT2A3 (UDP glucuronosyltransferase family 2 member A3)
- UPK1A (uroplakin 1A)
- UPP2 (uridine phosphorylase 2)
- VTN (vitronectin)
- XK (X-linked Kx blood group antigen, Kell and VPS13A binding protein)
